GO0031047 gene silencing by rna
Homo sapiens, miEAA, miRWalk GO mature

microRNAs (44):
- hsa-let-7a-5p
- hsa-let-7b-5p
- hsa-let-7e-5p
- hsa-miR-1-3p
- hsa-miR-103a-3p
- hsa-miR-10a-3p
- hsa-miR-1226-3p
- hsa-miR-1229-3p
- hsa-miR-124-3p
- hsa-miR-125b-5p
- hsa-miR-130b-3p
- hsa-miR-155-5p
- hsa-miR-16-5p
- hsa-miR-183-5p
- hsa-miR-18a-5p
- hsa-miR-192-5p
- hsa-miR-197-3p
- hsa-miR-19b-3p
- hsa-miR-21-5p
- hsa-miR-215-5p
- hsa-miR-222-3p
- hsa-miR-23b-3p
- hsa-miR-24-3p
- hsa-miR-26b-5p
- hsa-miR-30a-5p
- hsa-miR-30b-5p
- hsa-miR-30c-5p
- hsa-miR-30d-5p
- hsa-miR-31-5p
- hsa-miR-32-5p
- hsa-miR-320a-3p
- hsa-miR-335-5p
- hsa-miR-34a-5p
- hsa-miR-425-3p
- hsa-miR-484
- hsa-miR-505-3p
- hsa-miR-625-5p
- hsa-miR-7-5p
- hsa-miR-744-5p
- hsa-miR-760
- hsa-miR-877-3p
- hsa-miR-92b-3p
- hsa-miR-93-5p
- hsa-miR-99a-5p
